progesterone
Homo sapiens, Probes & Drugs

Targets (54):
- ABCB1 (ATP binding cassette subfamily B member 1): biochemical pActivity 4.31; cellular pActivity 4.19
- ABCB11 (ATP binding cassette subfamily B member 11): biochemical pActivity 4.55; cellular pActivity 4.76
- ADORA3 (adenosine A3 receptor): biochemical pActivity 4.53
- ADRA1A (adrenoceptor alpha 1A): cellular pActivity 4.8
- ALDH1A1 (aldehyde dehydrogenase 1 family member A1): biochemical pActivity 4.6
- AR (androgen receptor): agonist, potentiator; biochemical pActivity 7.97; cellular pActivity 7.86
- CATSPER1 (cation channel sperm associated 1): activator; biochemical pActivity 8.06
- CATSPER2 (cation channel sperm associated 2): activator; biochemical pActivity 8.11
- CATSPER3 (cation channel sperm associated 3): activator; biochemical pActivity 8.11
- CATSPER4 (cation channel sperm associated 4): activator; biochemical pActivity 8.11
- CHRM1 (cholinergic receptor muscarinic 1): biochemical pActivity 4.88; cellular pActivity 5.39
- CHRM2 (cholinergic receptor muscarinic 2): biochemical pActivity 4.94
- CYP17A1 (cytochrome P450 family 17 subfamily A member 1): substrate, inhibitor
- CYP2C9 (cytochrome P450 family 2 subfamily C member 9): biochemical pActivity 5.26
- CYP3A4 (cytochrome P450 family 3 subfamily A member 4): biochemical pActivity 5.4
- ESR1 (estrogen receptor 1): biochemical pActivity 8.41
- ESR2 (estrogen receptor 2): biochemical pActivity 8.41
- FABP1 (fatty acid binding protein 1): biochemical pActivity 7.57
- FABP2 (fatty acid binding protein 2): biochemical pActivity 4.7
- FTL (ferritin light chain): biochemical pActivity 4.53
- GPBAR1 (G protein-coupled bile acid receptor 1): cellular pActivity 5.56
- HIF1A (hypoxia inducible factor 1 subunit alpha): biochemical pActivity 4.9
- HTR2A (5-hydroxytryptamine receptor 2A): cellular pActivity 4.57
- HTR2B (5-hydroxytryptamine receptor 2B): cellular pActivity 4.96
- KCNH6 (potassium voltage-gated channel subfamily H member 6): biochemical pActivity 5.35
- KDM4E (lysine demethylase 4E): biochemical pActivity 4.4
- KMT2A (lysine methyltransferase 2A): biochemical pActivity 4.75
- LMNA (lamin A/C): biochemical pActivity 5.0
- MAPK1 (mitogen-activated protein kinase 1): biochemical pActivity 4.62
- MAPT (microtubule associated protein tau): biochemical pActivity 4.4
- MEN1 (menin 1): biochemical pActivity 4.75
- NPSR1 (neuropeptide S receptor 1): biochemical pActivity 5.0
- NR1I2 (nuclear receptor subfamily 1 group I member 2): biochemical pActivity 4.65
- NR3C1 (nuclear receptor subfamily 3 group C member 1): partial agonist; biochemical pActivity 7.52; cellular pActivity 6.82
- NR3C2 (nuclear receptor subfamily 3 group C member 2): agonist, antagonist; biochemical pActivity 11.0; cellular pActivity 7.68
- OPRK1 (opioid receptor kappa 1): activator, potentiator
- ORM1 (orosomucoid 1): binding agent
- P2RX3 (purinergic receptor P2X 3): cellular pActivity 5.8
- PDE3A (phosphodiesterase 3A): biochemical pActivity 5.04
- PGR (progesterone receptor): agonist; biochemical pActivity 8.64; cellular pActivity 8.72; drug target
- PMP22 (peripheral myelin protein 22): biochemical pActivity 4.07
- RORC (RAR related orphan receptor C): biochemical pActivity 4.8
- SERPINA6 (serpin family A member 6): biochemical pActivity 7.38
- SHBG (sex hormone binding globulin): binding agent, potentiator; biochemical pActivity 6.94
- SIGMAR1 (sigma receptor chaperone 1): biochemical pActivity 6.58; cellular pActivity 5.7
- SLC22A1 (solute carrier family 22 member 1): cellular pActivity 5.52
- SLC22A2 (solute carrier family 22 member 2): cellular pActivity 4.57
- SLC22A3 (solute carrier family 22 member 3): cellular pActivity 5.37
- SOAT1 (sterol O-acyltransferase 1): biochemical pActivity 4.77
- SRD5A1 (steroid 5 alpha-reductase 1): biochemical pActivity 5.69
- SRD5A2 (steroid 5 alpha-reductase 2): biochemical pActivity 5.69
- THPO (thrombopoietin): biochemical pActivity 5.0
- TRPC5 (transient receptor potential cation channel subfamily C member 5): inhibitor; biochemical pActivity 5.3
- TSHR (thyroid stimulating hormone receptor): biochemical pActivity 4.8
